RPL30
Homo sapiens, Harmonizome dataset Pathway Commons Protein-Protein Interactions

ribosomal protein L30. Ribosomes, the organelles that catalyze protein synthesis, consist of a small 40S subunit and a large 60S subunit. Together these subunits are composed of 4 RNA species and approximately 80 structurally distinct proteins. This gene encodes a ribosomal protein that is a component of the 60S subunit. The protein belongs to the L30E family of ribosomal proteins. It is located in the cytoplasm. This gene is co-transcribed with the U72 small nucleolar RNA gene, which is located in its fourth intron. As is typical for genes encoding ribosomal proteins, there are multiple processed pseudogenes of this gene dispersed through the genome. [provided by RefSeq, Jul 2008] (NCBI Entrez Gene Database, 6156)

Link: http://www.ncbi.nlm.nih.gov/gene/6156
Set type: interacting protein
Association: protein-protein associations from low-throughput or high-throughput protein-protein interaction data
Measurement: association by data aggregation

Genes (1701):
AAK1, AAMP, AARS1, ABCD3, ABCE1, ABL1, ABLIM1, ABLIM3, ACACA, ACACB, ACADM, ACAT1, ACO2, ACOT8, ACOX1, ACP1, ACSM3, ACTA2, ACTB, ACTBL2, ACTC1, ACTG1, ACTG2, ACTL6A, ACTN1,
ACTN4, ACTR1A, ACTR2, ACTR3, ADAMTSL4, ADAR, AFDN, AGL, AGO1, AGO2, AGO3, AGRN, AHCY, AHNAK, AHSA1, AIFM1, AIMP1, AIMP2, AK2, AKR7A2, ALB, ALDH18A1, ALDH2, ALDH3A2, ALDH9A1,
ALDOA, ALDOC, ALYREF, AMMECR1L, AMPD1, ANAPC10, ANAPC15, ANK2, ANKFY1, ANKHD1, ANKRD17, ANP32A, ANP32B, ANXA1, ANXA2, ANXA4, ANXA6, ANXA7, AP2A1, AP2A2, AP2B1, AP2M1, AP2S1, AP3B1, AP3B2,
APOB, APOBEC3B, APOE, APP, APRT, ARCN1, ARF1, ARF5, ARFGEF2, ARG1, ARHGAP17, ARHGAP21, ARHGEF11, ARHGEF12, ARHGEF4, ARHGEF6, ARL1, ARL2, ARL8B, ARMC10, ARNT, ARPC1A, ARPC2, ARPC3, ARPC4,
ARPC5, ARRB1, ARRB2, ASAH1, ASF1A, ASH2L, ASXL1, ATAD3A, ATG16L1, ATG3, ATG4B, ATG7, ATP12A, ATP1A2, ATP2A2, ATP5F1A, ATP5F1B, ATP5F1C, ATP5ME, ATP5MF, ATP5MG, ATP5PO, ATP6V1G2, ATXN2L, AURKA,
AURKB, AZGP1, AZI2, BACH1, BAG2, BAG4, BCAP31, BCAS2, BCKDHA, BCL2L2-PABPN1, BCL7C, BCLAF1, BET1, BLVRB, BMP2K, BOLA2, BOP1, BRIX1, BSN, BUB3, BYSL, C18orf32, C1orf35, C1QBP, C8orf33,
CACYBP, CAD, CALCOCO2, CALM1, CALML5, CALR, CALU, CAMK1D, CAMK2D, CAMK2G, CAMKK2, CAMSAP3, CAND1, CANX, CAPN1, CAPNS1, CAPRIN1, CAPZA1, CAPZB, CARM1, CASP2, CAT, CAVIN1, CBL, CBLB,
CBR1, CBR3, CBS, CBX3, CBX5, CCAR1, CCDC28A, CCDC59, CCM2L, CCNB3, CCNG1, CCNT1, CCT2, CCT3, CCT4, CCT5, CCT6A, CCT7, CCT8, CD2AP, CD59, CDC23, CDC37, CDC42, CDC5L,
CDCA4, CDK1, CDK13, CDK2, CDK3, CDK4, CDK5RAP3, CDK7, CDSN, CELF2, CENPF, CEP250, CEP55, CEP57, CEP76, CFL1, CFL2, CHAF1A, CHCHD2, CHCHD3, CHD4, CHLSN, CHMP2A, CHMP4B, CHTOP,
CHUK, CIRBP, CKAP4, CKB, CLASP1, CLEC4M, CLIC1, CLIP4, CLTA, CLTB, CLTC, CLTCL1, CMAS, CNBP, CNN3, CNOT1, CNOT12, CNOT8, COA5, COA6, COASY, COL1A1, COL8A1, COPA, COPB1,
COPB2, COPE, COPS5, CORO1B, CORO1C, COX5B, COXFA4, CPNE1, CPSF1, CPSF6, CPSF7, CRKL, CSE1L, CSN2, CSNK1A1, CSNK1A1L, CSNK2A1, CSNK2A2, CSNK2B, CSTA, CSTB, CTNNA1, CTPS1, CTSA, CTSD,
CTSH, CTTN, CUL1, CUL2, CUL3, CUL4A, CUL4B, CUL5, CYCS, CYP2C8, CYP4Z2P, CYREN, DAP3, DAPK3, DARS1, DAZAP1, DBN1, DCAF1, DCD, DDA1, DDB1, DDOST, DDR1, DDX1, DDX17,
DDX18, DDX20, DDX21, DDX24, DDX27, DDX39B, DDX3X, DDX42, DDX5, DDX55, DDX6, DECR1, DENND6B, DES, DEXI, DGAT2L7P, DGKE, DGKZ, DHX15, DHX16, DHX30, DHX36, DHX57, DHX9, DIAPH1,
DKC1, DLAT, DLD, DLST, DNAAF4, DNAJA1, DNAJA2, DNAJB1, DNAJB12, DNAJC10, DNAJC13, DNAJC7, DNAJC8, DNAJC9, DNM2, DNMT1, DOK1, DOK7, DPF2, DRAP1, DRG1, DSC1, DSC2, DSG1, DSG4,
DSP, DST, DUT, DUX3, DYNC1H1, DYNC1I1, DYNC1I2, DYNC1LI1, DYNC1LI2, DYNC2H1, DYNLL1, DYNLL2, EBAG9, EBNA1BP2, ECH1, ECPAS, EDC4, EEA1, EED, EEF1A1, EEF1A1P5, EEF1A2, EEF1B2, EEF1D, EEF1G,
EEF2, EFTUD2, EGFR, EHHADH, EIF1AX, EIF1AY, EIF2A, EIF2AK2, EIF2AK4, EIF2B4, EIF2S1, EIF3A, EIF3B, EIF3C, EIF3CL, EIF3D, EIF3E, EIF3F, EIF3G, EIF3H, EIF3I, EIF3K, EIF3L, EIF3M, EIF4A1,
EIF4A3, EIF4B, EIF4E, EIF4EBP3, EIF4G1, EIF4G2, EIF4H, EIF5A, EIF5A2, EIF6, ELAVL1, ELOF1, EMD, EMG1, ENO1, ENO2, EPB41L3, EPB41L4A, EPDR1, EPN1, EPPK1, EPRS1, EPS15, EPS15L1, ERCC4,
ERH, ERLIN1, ESD, ESS2, ESYT1, ETF1, EWSR1, EXOSC1, EXOSC10, EXOSC2, EXOSC3, EXOSC4, EXOSC9, EZR, F7, FAAH, FAF1, FAHD1, FAM120A, FAM120B, FAM151B, FAM234A, FAM91A1, FARSB, FASN,
FAU, FBL, FBXO22, FECH, FER, FERMT3, FGF12, FIP1L1, FIS1, FKBP4, FLCN, FLG2, FLII, FLNA, FLNB, FLNC, FLOT1, FLOT2, FLYWCH1, FN1, FNIP1, FNTA, FOLH1, FOS, FSCN1,
FTO, FTSJ3, FUBP1, FUBP3, FUS, G0S2, G3BP1, G3BP2, GABARAP, GABARAPL1, GABARAPL2, GAK, GALK1, GANAB, GAPDH, GAR1, GARIN6, GARS1, GART, GATAD2A, GCC1, GCN1, GEMIN4, GEMIN5, GFAP,
GIPC1, GLA, GLG1, GLIPR2, GLRX3, GM2A, GMFB, GMPPA, GMPS, GNAI3, GNB1L, GNL3, GNL3L, GOLGA2, GOLGA7, GOLGB1, GP1BB, GPC4, GPC6, GPI, GPRC5A, GRB2, GRPEL1, GRSF1, GRWD1,
GSK3A, GSK3B, GSN, GSTK1, GSTM1, GSTM3, GSTP1, GTF2B, GTF2I, GTF3C3, GTPBP4, GTSE1, GUCY2F, GYG1, GYS1, H1-0, H1-1, H1-10, H1-2, H1-3, H1-4, H2AC12, H2AC13, H2AC14, H2AC19,
H2AC20, H2AC21, H2AC25, H2AC4, H2AC6, H2AC7, H2AJ, H2AX, H2AZ2, H2BC11, H2BC12, H2BC12L, H2BC13, H2BC14, H2BC15, H2BC17, H2BC18, H2BC21, H2BC26, H2BC3, H2BC5, H2BC7, H2BC9, H3-3A, H3-4,
H3C15, H3C2, H4C6, HACD3, HADHA, HADHB, HARS1, HAT1, HBA2, HBE1, HBG1, HBG2, HBZ, HCFC1, HCFC2, HDAC1, HDAC2, HDAC6, HEATR1, HEBP1, HEY1, HIKESHI, HIP1, HIP1R, HK2,
HLA-B, HMGA1, HMGB1, HMGB2, HMGN3, HMMR, HNRNPA0, HNRNPA1, HNRNPA2B1, HNRNPA3, HNRNPAB, HNRNPC, HNRNPD, HNRNPDL, HNRNPF, HNRNPH1, HNRNPH2, HNRNPH3, HNRNPK, HNRNPL, HNRNPM, HNRNPR, HNRNPU, HNRNPUL1, HNRNPUL2,
HOXA9, HOXB9, HOXC8, HOXC9, HP1BP3, HPRT1, HRAS, HRNR, HSD17B10, HSD17B4, HSDL2, HSP90AA1, HSP90AA2P, HSP90AB1, HSP90B1, HSPA1B, HSPA1L, HSPA4, HSPA4L, HSPA5, HSPA6, HSPA7, HSPA8, HSPA9, HSPB1,
HSPD1, HSPE1, HSPH1, HTATSF1, HTR7, HTRA1, HYCC2, HYOU1, IARS1, ICAM1, IDS, IER3IP1, IFRD2, IGF2BP1, IGF2BP2, IGF2BP3, IGF2R, IGHG1, IGHG2, IGHM, IGKV1-5, IGSF8, IKBKB, IKBKE, IKBKG,
IL7R, ILF2, ILF3, IMMT, IMPDH2, INPP5D, INPPL1, INTS3, IPO5, IPO7, IPPK, IQGAP1, IRAG1, IRAK2, IRGQ, IRS4, IST1, ITCH, ITGA4, ITGA5, ITGB4, ITPR3, ITSN2, JUN, JUP,
KANSL2, KARS1, KAT5, KBTBD3, KBTBD6, KCNH2, KDM1A, KDM4D, KEAP1, KHSRP, KIDINS220, KIF2C, KLB, KLF16, KLF3, KMT5C, KPNA2, KPNB1, KRT1, KRT10, KRT13, KRT14, KRT15, KRT16, KRT17,
KRT18, KRT19, KRT2, KRT24, KRT3, KRT31, KRT32, KRT33B, KRT35, KRT4, KRT5, KRT6A, KRT6B, KRT6C, KRT7, KRT71, KRT73, KRT75, KRT76, KRT77, KRT78, KRT8, KRT80, KRT81, KRT82,
KRT85, KRT9, KTN1, KYAT3, LAMB2, LAMTOR1, LANCL1, LARP1, LARP4B, LARS1, LDHA, LDHB, LENG1, LEO1, LETM2, LGALS1, LGALS3BP, LGALS7B, LGMN, LIMA1, LIN7A, LLGL1, LMNA, LMNB1, LMO7,
LONP1, LRP11, LRPPRC, LRRC15, LRRC59, LRRFIP2, LRRK2, LSM12, LSM14A, LSM2, LSM3, LUC7L2, LUZP1, LYAR, LYPLA1, LYPLA2, LYZ, MACF1, MACROD1, MACROH2A1, MAMDC2, MAP1B, MAP2, MAP2K7, MAP3K1,
MAP3K11, MAP3K14, MAP3K7, MAP3K8, MAP4, MAP7, MAP7D2, MAPK1, MAPK14, MAPK8, MAPKAPK3, MAPKAPK5, MAPRE1, MARCKS, MARK1, MARK2, MARK3, MARK4, MARS1, MATR3, MAZ, MBNL1, MCCC1, MCCC2, MCM2,
MCM3, MCM4, MCM5, MCM7, MDH2, MDM2, MDN1, MED30, MED8, MELK, MEMO1, MET, MFAP4, MIF, MKI67, MLEC, MME, MOB1A, MOV10, MPP2, MPRIP, MRE11, MRPL12, MRPL17, MRPL19,
MRPL43, MRPL44, MRPS22, MRPS23, MRPS25, MRPS27, MRPS28, MRPS35, MRTO4, MSANTD4, MSH6, MSL3, MSX1, MTDH, MTHFD1, MTPN, MTREX, MVP, MYBBP1A, MYH10, MYH14, MYH9, MYL12A, MYL6, MYLK2,
MYO18A, MYO1A, MYO1B, MYO1C, MYO3B, MYO6, MYOCD, MZT2B, NAA15, NAA38, NACA, NAE1, NAP1L1, NAP1L4, NAPA, NASP, NAT10, NBR1, NCBP1, NCBP3, NCOA7, NCOR1, NDUFA10, NDUFA2, NDUFA9,
NDUFB4, NDUFS1, NDUFS3, NEDD4, NEDD4L, NEDD8, NEFM, NEK9, NEXN, NFKB1, NFKB2, NFKBIA, NFKBIB, NHERF1, NIF3L1, NIP7, NIPSNAP1, NIPSNAP2, NKRF, NME1, NNT, NOC2L, NOC3L, NOL7, NOLC1,
NOM1, NONO, NOP10, NOP16, NOP2, NOP56, NOP58, NOPCHAP1, NPM1, NQO1, NQO2, NR4A1, NSMAF, NSUN2, NTPCR, NUAK1, NUCKS1, NUCLEOLIN, NUDC, NUDT1, NUDT16L1, NUDT21, NUFIP2, NUMA1, NUP155,
NUP188, NUP210, NUP214, NUP50, NUP88, NUP93, NXF1, OAS1, OBSL1, OFD1, OGT, OPA1, OTUD6B, P4HB, PA2G4, PABPC1, PABPC4, PABPN1, PACS1, PAFAH1B3, PAICS, PAIP2, PAK5, PAN2, PARP1,
PAWR, PC, PCBD1, PCBP1, PCBP2, PCCA, PCCB, PCLO, PCM1, PCMT1, PCNA, PDAP1, PDCD10, PDCD6, PDCD6IP, PDCD7, PDE4D, PDHA1, PDHB, PDIA3, PDIA4, PDIA5, PDIA6, PDLIM7, PDPK1,
PDXK, PEBP1, PES1, PFDN2, PFKL, PFKP, PFN1, PFN2, PGAM2, PGAM5, PGGT1B, PGK1, PHB1, PHB2, PHF5A, PHGDH, PHKA2, PI4KA, PIAS1, PIAS2, PICALM, PIGK, PIK3C2A, PIK3R2, PIM1,
PIN1, PIN4, PIP, PKM, PKN1, PKN2, PKP1, PLEC, PLOD1, PLOD3, PLRG1, PLS3, PMVK, PNP, POF1B, POFUT2, POLB, POLDIP2, POLR1A, POLR1C, POLR2A, POLR2C, POLR2E, POLR2H, POTEE,
POTEF, POTEH, POU5F1, PPA1, PPARG, PPIA, PPID, PPIH, PPIL1, PPL, PPM1A, PPM1B, PPP1CA, PPP1CB, PPP1CC, PPP1R12A, PPP1R9B, PPP2CA, PPP2CB, PPP2R1A, PPP2R1B, PPP2R2B, PPP2R3B, PPP3CA, PPP3CB,
PPP4C, PPP6R3, PPT1, PRC1, PRDX1, PRDX2, PRDX3, PRDX4, PRDX6, PRH2, PRKAA1, PRKAA2, PRKAB1, PRKAB2, PRKACA, PRKAG1, PRKAG2, PRKCA, PRKCD, PRKCI, PRKCSH, PRKCZ, PRKDC, PRKRA, PRMT1,
PRMT5, PRP4K, PRPF19, PRPF3, PRPF31, PRPF38B, PRPF39, PRPF4, PRPF40A, PRPF6, PRPF8, PRPH, PRR15, PRRC2C, PRSS1, PSD4, PSMA1, PSMA2, PSMA4, PSMA6, PSMA7, PSMB1, PSMB2, PSMB4, PSMB5,
PSMC1, PSMC2, PSMC3, PSMC4, PSMC5, PSMC6, PSMD1, PSMD11, PSMD12, PSMD13, PSMD2, PSMD3, PSMD4, PSMD9, PSME3, PSPC1, PTBP1, PTBP3, PTGES3, PTK2B, PTPN11, PTPN23, PUF60, PUM1, PURA,
PWP1, PYCR1, PYGL, QARS, QKI, QPCT, R3HCC1, RAB10, RAB11FIP5, RAB15, RAB1A, RAB23, RAB33B, RAB35, RAB39A, RAB3GAP2, RAB7A, RAB8B, RABAC1, RABEPK, RAC1, RAC2, RAC3, RACGAP1, RACK1,
RAD21, RAD50, RAD51AP1, RAE1, RAI14, RAN, RANBP1, RANBP2, RANBP6, RANGAP1, RAP1B, RAP2B, RARS1, RAVER1, RBBP4, RBBP6, RBBP7, RBFOX2, RBM10, RBM14, RBM25, RBM28, RBM3, RBM34, RBM39,
RBM4, RBM4B, RBM7, RBMX, RBMXL2, RCBTB1, RCC1, RCC2, RCN2, RDX, RECQL4, REL, RELA, RELB, RER1, RFC1, RFC2, RFC4, RFC5, RNMT, RNPC3, RO60, RPA1, RPF2, RPL10,
RPL10A, RPL10L, RPL11, RPL12, RPL13, RPL13A, RPL13AP3, RPL14, RPL15, RPL17, RPL18, RPL18A, RPL19, RPL21, RPL22, RPL23, RPL23A, RPL24, RPL26, RPL26L1, RPL27, RPL27A, RPL28, RPL29, RPL3,
RPL31, RPL32, RPL34, RPL35, RPL35A, RPL36, RPL36A, RPL36AL, RPL37, RPL37A, RPL38, RPL39L, RPL4, RPL5, RPL6, RPL7, RPL7A, RPL7L1, RPL8, RPLP0, RPLP1, RPLP2, RPN1, RPN2, RPRD1A,
RPS10, RPS11, RPS12, RPS13, RPS14, RPS15A, RPS16, RPS17, RPS18, RPS19, RPS19BP1, RPS2, RPS20, RPS21, RPS23, RPS24, RPS25, RPS26, RPS27, RPS27L, RPS28, RPS29, RPS3, RPS3A, RPS4X,
RPS4Y1, RPS5, RPS6, RPS6KA1, RPS6KA3, RPS6KA4, RPS6KA6, RPS7, RPS8, RPS9, RPSA, RPTN, RRBP1, RRP1, RRS1, RSL1D1, RTCB, RTRAF, RUVBL1, RUVBL2, S100A11, S100A16, S100A2, S100A6, S100A7,
S100A8, S100A9, SACK1D, SACK1F, SACK1H, SAFB2, SAG, SAMHD1, SAR1B, SARS1, SART3, SCAP, SCIN, SCN1A, SCRIB, SCYL2, SDCBP, SDF4, SDHA, SDHB, SEC11A, SEC11C, SEC16A, SEC23A, SEC23B,
SEC24A, SEC24B, SEC24C, SEC31A, SEPTIN7, SEPTIN9, SERBP1, SERPINB12, SERPINB13, SERPINB2, SERPINB3, SERPINB4, SERPINE1, SERPINH1, SERTAD1, SERTAD4, SET, SF1, SF3A1, SF3B1, SF3B2, SF3B3, SF3B4, SF3B5, SFN,
SFPQ, SGO2, SGPL1, SHC1, SHMT2, SIK2, SIK3, SIRT7, SKA1, SKA2, SKA3, SKIC3, SKIC8, SLAIN2, SLC16A1, SLC25A3, SLC25A4, SLC25A5, SLC25A6, SLC2A1, SLIRP, SLK, SMAD2, SMAD6, SMARCA4,
SMARCA5, SMARCB1, SMARCC1, SMARCC2, SMC1A, SMC2, SMC4, SMCHD1, SMU1, SMURF2, SNAP29, SND1, SNRNP200, SNRNP27, SNRNP35, SNRNP40, SNRNP70, SNRPA, SNRPA1, SNRPB, SNRPB2, SNRPC, SNRPD1, SNRPD2, SNRPD3,
SNRPE, SNRPF, SNRPG, SNU13, SNX3, SOS1, SPACA9, SPANXN4, SPC24, SPCS1, SPCS2, SPCS3, SPECC1, SPECC1L, SPG7, SPIN1, SPIN3, SPR, SPRR4, SPTAN1, SPTBN1, SQSTM1, SRI, SRM, SRP14,
SRP19, SRP9, SRPK1, SRPK2, SRRM2, SRRT, SRSF1, SRSF10, SRSF11, SRSF2, SRSF3, SRSF4, SRSF5, SRSF6, SRSF7, SRSF9, SSB, SSBP1, SSR4, SSRP1, STAT1, STAT5B, STAU1, STBD1, STIP1,
STK10, STK3, STK33, STK38, STK4, STMN1, STOM, STON2, STRAP, STRBP, SUB1, SUGP2, SUMO3, SUPT16H, SUPT4H1, SURF4, SVIL, SYK, SYNCRIP, SYNPO, TAB1, TAF15, TAGLN2, TANK, TAOK2,
TARDBP, TARS1, TBC1D15, TBC1D22B, TBC1D2B, TBK1, TBKBP1, TCEAL1, TCERG1, TCOF1, TCP1, TEFM, TENM3, TERF1, TERF2, TEX10, TF, TFAM, TFCP2, TFG, TGM1, TGM3, THOC2, THOC6, THRAP3,
TIA1, TIAL1, TICAM2, TIMM44, TIMM50, TM9SF1, TMA7, TMC1, TMED1, TMED10, TMED2, TMED7, TMED9, TMEM160, TMEM252, TMOD3, TMPO, TMT1A, TNIK, TNIP2, TNK1, TNK2, TNKS, TNPO1, TNPO2,
TNRC6B, TNRC6C, TOMM34, TOP1, TOP2A, TOPBP1, TP53, TP53BP1, TPI1, TPM1, TPM2, TPR, TRA2A, TRAP1, TRIM11, TRIM21, TRIM28, TRIM33, TRIM44, TRIM45, TRIP11, TSLIG3A, TSR1, TSR2, TTBK2,
TTC9C, TTLL12, TTLL7, TTN, TUBA1A, TUBA1B, TUBA1C, TUBA3C, TUBA4A, TUBA8, TUBB, TUBB1, TUBB2A, TUBB3, TUBB4B, TUBB6, TUBB8, TUFM, TUT4, TXN, TYMS, U2AF1, U2AF2, U2SURP, UACA,
UBA5, UBA52, UBAC2, UBAP2L, UBB, UBC, UBD, UBE2M, UBE2NL, UBE2O, UBE2S, UBL4A, UBL5, UBR4, UBR5, UCK2, UGDH, ULK3, UNC80, UPF1, UPF2, USP11, USP14, USP34, USP7,
USP9X, UTP18, UTRN, VAMP8, VAPA, VARS1, VASP, VAT1, VAV2, VAV3, VCAM1, VCL, VCP, VCY, VDAC1, VDAC2, VHL, VIM, VPS35, VRK1, VSIG8, VTA1, VTN, WBP2, WBP4,
WDFY3, WDR1, WDR11, WDR36, WDR41, WDR45B, WDR48, WDR5, WDR62, WDR77, WEE1, WWOX, WWP1, WWP2, XPO1, XPO5, XRCC5, XRCC6, XRN2, YAE1, YARS1, YBEY, YBX1, YBX3, YES1,
YIPF1, YKT6, YTHDC2, YTHDF2, YWHAB, YWHAE, YWHAG, YWHAH, YWHAQ, YWHAZ, ZBTB1, ZC3H4, ZC3HAV1, ZC3HAV1L, ZCCHC8, ZFAND2A, ZMAT5, ZMPSTE24, ZNF239, ZNF326, ZNF346, ZNF510, ZNF638, ZNF768, ZRANB2,
ZYX
